Organism: Drosophila melanogaster
Source: FlyBase gene groups

Members (2):
- CG8745 (uncharacterized protein)
- pr (purple)

Gene group: Carbon-oxygen lyases, acting on phosphates (COLYAP)
Identifier: FBgg0000870
Parent terms: subgroup of Carbon-oxygen lyases (COLYA)
